Ferroptosis suppressors, FerrDb: gene and evidence
Organism: Homo sapiens

CP: Ceruloplasmin suppresses ferroptosis by regulating iron homeostasis in hepatocellular carcinoma cells [CP inhibits Fe2+, Fe2+ promotes Ferroptosis, CP inhibits Lipid ROS, Lipid ROS promotes Ferroptosis; validated; PMID 32283255] Knockdown of CP inhibits the malignancy progression in EC by promoting ferroptosis [CP inhibits Ferroptosis; validated; PMID 38385087]
ARF6: Abrogation of ARF6 promotes RSL3-induced ferroptosis and mitigates gemcitabine resistance in pancreatic cancer cells [ARF6 inhibits ACSL4, ACSL4 promotes Ferroptosis; validated; PMID 32368394] Knockdown of ARF6 enhanced erastin-induced ferroptosis [ARF6 inhibits Ferroptosis; validated; PMID 35837166]
GDF15: GDF15 knockdown promotes erastin-induced ferroptosis by decreasing SLC7A11 expression [GDF15 promotes SLC7A11, SLC7A11 inhibits Ferroptosis, GDF15 promotes System Xc-, System Xc- inhibits Ferroptosis; validated; PMID 32209255] GDF15 was significantly increased in neuronal ferroptosis and silencing GDF15 aggravated ferroptosis both in vitro and in vivo [GDF15 promotes (p62/Keap1/Nrf2), (p62/Keap1/Nrf2) promotes Ferroptosis; validated; PMID 35860670] GDF15 restrains myocardial ischemia-reperfusion injury through inhibiting GPX4 mediated ferroptosis [GDF15 promotes GPX4, GPX4 inhibits Ferroptosis; validated; PMID 38206295] Our research indicates that inhibiting GDF15 affects ferroptosis-related pathways, leading to ferroptosis and improving the MSI-H CRC response to 5-FU therapy [GDF15 inhibits Ferroptosis; validated; PMID 39636345]
ABHD12: Blockade of the lysophosphatidylserine lipase ABHD12 potentiates ferroptosis in cancer cells [ABHD12 inhibits Ferroptosis; validated; PMID 32195565] ABHD12 induces a pro-tumorigenic phenotype and sorafenib resistance by preventing ferroptosis in different kinds of liver cancer cell lines [ABHD12 inhibits Ferroptosis; validated; PMID 38053637]
PPP1R13L: iASPP overexpression inhibits ferroptosis, and iASPP knockdown promotes ferroptosis in vivo [PPP1R13L promotes Nrf2, Nrf2 inhibits Ferroptosis; validated; PMID 32203170]
TFAM: Zalcitabine-induced TFAM degradation promotes ferroptosis [TFAM inhibits Ferroptosis; validated; PMID 32186434]
KDM3B: Overexpressed KDM3B prevents cells from Erastin-induced ferroptosis [KDM3B promotes SLC7A11, SLC7A11 inhibits Ferroptosis; validated; PMID 32107878]
RNF113A: RNF113A deficiency indeed potentiated the production of lipid ROS, which accumulate in cells undergoing ferroptosis, upon Cisplatin stimulation, as evidenced by the quantification of BODIPY-C11 staining [RNF113A inhibits Lipid ROS, Lipid ROS promotes Ferroptosis; validated; PMID 32152280]
AHCY: Suppression of SAHH expression by RNA interference also promoted erastin-induced accumulation of lipid ROS (Fig. 5i, j), which phenocopied the DJ-1 KD effect [AHCY inhibits Lipid ROS, Lipid ROS promotes Ferroptosis; deduced; PMID 32144268]
circ-TTBK2: Knockdown of circ-TTBK2 suppressed cell proliferation, invasion, and promoted ferroptosis in glioma cells [circ-TTBK2 inhibits Lipid ROS, Lipid ROS promotes Ferroptosis, circ-TTBK2 promotes ITGB8, ITBG8 inhibits Ferroptosis; validated; PMID 32196629]
MIR522: CAFs secreted exo-miR-522 suppresses ferroptosis of GC cells [MIR522 inhibits Lipid ROS, Lipid ROS promotes Ferroptosis; validated; PMID 32106859]
IDH2: Knockdown of IDH2 promotes ferroptosis in cells treated with erastin [IDH2 inhibits Lipid ROS, Lipid ROS promotes Ferroptosis; validated; PMID 32089268] In summary, our data showed that TNBC cells had significantly reduced ferroptosis sensitivity, while MB-231 cells with IDH2 knockdown showed significantly increased ferroptosis sensitivity at both the ferroptosis-related gene and protein levels, as well as significant inhibition of tumor cell proliferation and other related malignant indicators [IDH2 inhibits Ferroptosis; validated; PMID 38413708] Through both in vitro and in vivo experiments along with the erastin treatment, we discovered that increased expression of IDH2 confers resistance to ferroptosis in breast cancer cells [IDH2 inhibits Ferroptosis; validated; PMID 39690748]
PPARA: In the p53 KO derivatives of both HT-1080 and SK-Hep1 cells, increased PPARα activity suppressed ferroptosis (Fig. 6C, D), while decreased PPARα activity increased their sensitivity to ferroptosis (Fig. 6E,F) [PPARA inhibits Ferroptosis; validated; PMID 32079652] PPARα alleviates iron overload‐induced ferroptosis in mouse liver [PPARA promotes GPX4, GPX4 inhibits Ferroptosis, PPARA inhibits TRF, TRF promotes Ferroptosis; validated; PMID 35703725] Downregulation of PPARα mediates FABP1 expression, contributing to IgA nephropathy by stimulating ferroptosis in human mesangial cells [PPARA promotes FABP1, FABP1 promotes GPX4, GPX4 inhibits  Ferroptosis, FABP1 inhibits ACSL4 , ACSL4  promotes  Ferroptosis; validated; PMID 36147466] Meanwhile, PPARα overexpression mitigated the FMO1 overexpression-induced upregulation of ferroptosis and lipid accumulation [PPARA inhibits Ferroptosis; validated; PMID 37553313] PPAR-α inhibits DHEA-induced ferroptosis in granulosa cells through upregulation of FADS2 [PPARA promotes FADS2, FADS2 inhibits Ferroptosis; validated; PMID 38678785] PPAR-α prevented ferroptosis in A/R-treated H9c2 cells [PPARA inhibits 14-3-3η, 14-3-3η promotes Ferroptosis; validated; PMID 38956068]
NOS2: Knockdown (KD) of iNOS caused increased sensitivity of M1 RAW 264.7 macrophages and EOC 20 cells to RSL3 induced death that was effectively suppressed by Fer-1 [NOS2 inhibits Lipid ROS, Lipid ROS promotes Ferroptosis; validated; PMID 32080625] Inhibition of iNOS by L-NIL sensitizes M1 microglia to ferroptosis in vivo [NOS2 inhibits Ferroptosis; validated; PMID 35262869]
SIAH2: Additionally SIAH2-deficient cells are also characterized by reduced expression levels of glutathione peroxidase 4 (GPX4), rendering the knock-out cells more sensitive to ferroptosis [SIAH2 promotes GPX4, GPX4 inhibits Ferroptosis; validated; PMID 32042051]
RELA: Deficiency of IEC NF-κBp65 led to upregulated ER stress-mediated ferroptosis in colitis [RELA inhibits ER stress, ER stress promotes Ferroptosis; validated; PMID 32015337]
PRKAA2: AMPK inactivation sensitizes cancer cells to ferroptotic cell death [PRKAA2 promotes phosphorylation of ACC, phosphorylation of ACC inhibits Ferroptosis, PRKAA2 inhibits PUFA-containing lipid biosynthesis, PUFA-containing lipid biosynthesis promotes Ferroptosis; validated; PMID 32029897] This study suggests that Puerarin inhibits ferroptosis mediated by AMPK signaling pathway and that AMPK inhibitor CC can block this inhibition [PRKAA2 promotes GPX4, GPX4 inhibits Ferroptosis; validated; PMID 35482440] Furthermore, AMPK activation may reduce hippocampal ferroptosis, and consequently improve cognitive performance in diabetic mice [PRKAA2 inhibits LCN2, LCN2 promotes Ferroptosis; validated; PMID 36502872] AMPKα2 knockout exacerbated DIC and promoted ferroptosis [PRKAA2 inhibits ACC, ACC promotes Ferroptosis; validated; PMID 37331642] The downregulation of AMPK resulted in the inactivation of P-AMPK and eliminated C3G-mediated inhibition of ferroptosis in HK-2 [PRKAA2 inhibits Ferroptosis; validated; PMID 37013504] Adenosine monophosphate-activated protein kinase (AMPK) activation alleviated DSS-induced colitis by inhibiting ferroptosis [PRKAA2 inhibits Ferroptosis; validated; PMID 37210607] PRKAA2 Promotes Tumor Growth and Inhibits Ferroptosis through SLC7A11/GSH/GPX4 Pathway in Non-Small Cell Lung Cancer [PRKAA2 promotes (SLC7A11/GSH/GPX4), (SLC7A11/GSH/GPX4) inhibits Ferroptosis; validated; PMID 39722125]
VDR: VDR activation attenuate cisplatin induced AKI by inhibiting ferroptosis [VDR inhibits Lipid ROS, Lipid ROS promotes Ferroptosis, VDR promotes GPX4, GPX4 inhibits Ferroptosis; validated; PMID 31996668] VDR activation inhibited ferroptosis [VDR promotes (Nrf2/HO-1), (Nrf2/HO-1) inhibits Ferroptosis; predicted; PMID 35093024] 1,25D inhibits pancreatic β cell ferroptosis by upregulating the expression of VDR [VDR inhibits FOXO1,  FOXO1 promotes Ferroptosis; validated; PMID 36581217] VDR activation attenuates osteoblastic ferroptosis and senescence by stimulating the Nrf2/GPX4 pathway in age-related osteoporosis [VDR promotes (Nrf2/GPX4), (Nrf2/GPX4) inhibits Ferroptosis; validated; PMID 36402439] These findings suggested that VDR activation inhibited ferroptosis of PTECs in DN via modulating the Nrf2/HO-1 signaling pathway [VDR promotes (Nrf2/HO-1), (Nrf2/HO-1) inhibits Ferroptosis; validated; PMID 38145959]
NEDD4: Nedd4 negatively regulates erastin-induced ferroptosis [NEDD4 inhibits Lipid ROS, Lipid ROS promotes Ferroptosis, NEDD4 inhibits iron accumulation, iron accumulation promotes Ferroptosis, NEDD4 promotes GSH, GSH inhibits Ferroptosis, NEDD4 inhibits GSSG, GSSG promotes Ferroptosis; validated; PMID 31974380] Further analysis revealed that NEDD4 knockdown promoted ferroptosis in ESCs by increasing the expression of prostaglandin-endoperoxide synthase 2 (PTGS2) [NEDD4 inhibits PTGS2, PTGS2 promotes Ferroptosis; validated; PMID 39501947]
PRDX1: Consistent with our previous observation, loss of PRDX1 was sufficient to induce a significant increase in lipid peroxidation (Fig. 3B) [PRDX1 inhibits Lipid ROS, Lipid ROS promotes Ferroptosis; deduced; PMID 31901729] Knockdown of PRDX1, PRDX2, PRDX4, PRDX6 or HO-1 in HSCs, to varying extent, elevated cellular ROS levels and induced ferroptosis [PRDX1 inhibits Ferroptosis; validated; PMID 35646542] PRDX1 inhibits ferroptosis by binding to Cullin-3 as a molecular chaperone in colorectal cancer [PRDX1 inhibits CUL3, CUL3 inhibits NRF2, NRF2 promotes GPX4, GPX4 inhibits Ferroptosis; validated; PMID 39430237]
AR: Furthermore, overexpression of AR prevented ferroptosis in the presence of GPX4 [AR promotes GPX4, GPX4 inhibits Lipid ROS, Lipid ROS promotes Ferroptosis; validated; PMID 31896509]
MTF1: Importantly, MTF1 silencing also abolished the ferroptosis protection phenotypes of ATM silencing (Fig. 5c) [MTF1 inhibits ATM, ATM inhibits FPN1, FPN1 inhibits Fe, ATM inhibits FTH1, FTH1 inhibits Fe, ATM inhibits FTL, FTL inhibits Fe, Fe promotes Ferroptosis; validated; PMID 31320750]
COPZ1: Knockdown of COPZ1 causes ferroptosis in GBM cells [COPZ1 inhibits NCOA4, NCOA4 inhibits ferritin, ferritin inhibits ferrous iron, ferrous iron promotes Ferroptosis; validated; PMID 33420375] COPZ1 silencing inhibits xenograft tumor growth and induces ferroptosis [COPZ1 inhibits NCOA4, NCOA4 promotes Ferroptosis; validated; PMID 39181476]
NUPR1: NUPR1 is a critical repressor of ferroptosis [NUPR1 inhibits Lipid ROS, Lipid ROS promotes Ferroptosis, NUPR1 promotes LCN2, LCN2 inhibits Fe2, Fe2 promotes Ferroptosis, NUPR1 promotes LCN2, LCN2 inhibits MDA, MDA promotes Ferroptosis; validated; PMID 33510144] SETD1A amplified WTAP expression through WTAPP1 upregulation by mediating H3K4me3 modification in the WTAPP1 promoter region, thus promoting NSCLC cell proliferation and migration and inhibiting ferroptosis [NUPR1 promotes LCN2, LCN2 inhibits Ferroptosis; validated; PMID 37477758]
USP35: USP35 knockdown promotes ferroptosis in lung cancer cells [USP35 promotes FPN, FPN inhibits Fe2, Fe2 promotes Ferroptosis; validated; PMID 33931967]
